Disease: immunodeficiency 12
Species: Caenorhabditis elegans
Database: Alliance of Genome Resources disease annotations
Description: A combined immunodeficiency characterized by decreased titers of specific antibodies and impaired T cells proliferative responses to mitogens that has material basis in homozygous or compound heterozygous mutation in the MALT1 gene on chromosome 18q21.32.
Identifier: DOID:0111988
Synonyms: combined immunodeficiency due to MALT1 deficiency; IMD12
Parent terms: is a autosomal recessive disease; is a combined immunodeficiency
Evidence codes: IEA electronic annotation

Associated genes (1):
- malt-1 (Mucosa-associated lymphoid tissue lymphoma translocation protein 1): implicated via orthology, IEA based on MALT1 (Hsa)
